# regulation of multicellular organismal development

Organism: Danio rerio
Source: Gene Ontology annotations
Aspect: biological process
Further genes annotated only to more specific terms: 303
Evidence codes: IEA electronic annotation

Any process that modulates the frequency, rate or extent of multicellular organismal development.

Genes annotated directly: involved in, IEA (12):
krit1, s1pr2, s1pr1, ltbp4, ccn1, ltbp3, sfrp1a, zbtb16a, zbtb16b, bmp7b, s1pr3b, add1

Identifier: GO:2000026
Parent terms: is a regulation of developmental process; is a regulation of multicellular organismal process
Regulates: regulates multicellular organism development
Child terms with annotated genes: regulation of epithelial cell differentiation (18); regulation of skeletal muscle tissue regeneration (4); regulation of embryonic development (16); regulation of nervous system development (95); regulation of heart growth (9); regulation of cartilage development (32); regulation of biomineral tissue development (18); regulation of vasculature development (73); regulation of bone development (8); regulation of hemopoiesis (52); regulation of epithelial tube formation (1); regulation of female gonad development (2)
